Organism: Mus musculus
Source: CellMarker 2.0
Tissue: Lymph node
Condition: normal

Marker genes (2):
- Igkv14-126 (immunoglobulin kappa variable 14-126): reported as IgM; experiment (PMID 34435359)
- Ptprc (protein tyrosine phosphatase receptor type C): reported as B220; experiment (PMID 34435359)

Cell type: Immature B cell, Lymph node
Cell Ontology: CL:0000816
Papers: LncRNA00492 is required for marginal zone B-cell development. Immunology 2021 (PMID 34435359)
